GO term: tRNA pseudouridine(38/39) synthase activity
Species: Homo sapiens
Database: Gene Ontology annotations
Description: Catalysis of the reaction: uridine(38/39) in tRNA = pseudouridine(38/39) in tRNA. Modifies uridine(38) and/or uridine(39) in tRNA.
Identifier: GO:0160154
Parent terms: is a tRNA pseudouridine synthase activity
Aspect: molecular function
Evidence codes: IEA electronic annotation; IMP mutant phenotype

Genes annotated directly (1):
- PUS3 (pseudouridine synthase 3): enables, IMP PMID:27055666; IEA
